Organism: Rattus norvegicus
Source: Gene Ontology annotations
Aspect: molecular function
Evidence codes: IEA electronic annotation; ISO sequence orthology; ISS sequence or structural similarity

Genes annotated directly (1):
- Sirt1 (sirtuin 1): enables, ISS; IEA; ISO

GO term: NAD-dependent protein decrotonylase activity
Catalysis of the reaction: H2O + N6-(2E)-butenoyl-L-lysyl-[protein] + NAD+ = 2''-O-(2E)-but-2-enoyl-ADP-D-ribose + L-lysyl-[protein] + nicotinamide.
Identifier: GO:0160011
Parent terms: is a acyltransferase activity, transferring groups other than amino-acyl groups
Child terms with annotated genes: histone decrotonylase activity, NAD-dependent (1)
